# Exaggerated acoustic startle response

Organism: Homo sapiens
Source: Enrichr library DisGeNET
Set type: genes associated with a disease
Resource: https://www.disgenet.org

Genes (10):
- SLC6A5 (solute carrier family 6 member 5)
- ARHGEF9 (Cdc42 guanine nucleotide exchange factor 9)
- SLC6A9 (solute carrier family 6 member 9)
- HEXA (hexosaminidase subunit alpha)
- KLC2 (kinesin light chain 2)
- GPHN (gephyrin)
- GLRB (glycine receptor beta)
- GM2A (ganglioside GM2 activator)
- GLRA1 (glycine receptor alpha 1)
- ASNS (asparagine synthetase (glutamine-hydrolyzing))
